# GOBP_INTERLEUKIN_4_PRODUCTION

Organism: Homo sapiens
Source: MSigDB 2026.2.Hs, GO biological process

interleukin-4 production

Members (30):
SLC7A5, IRF4, RARA, TNFSF4, NLRP3, CD86, HLA-E, PRKCQ, HLA-DRB1, DDIT3, SYK, LEF1, CD40LG, ZP3, HAVCR2, IL19, IL20RA, PRKCZ, MIR320A, GATA3, IL33, LGALS9, ZFPM1, IL20RB, CD28,
FCER1G, IL1RAP, FOXP3, CLECL1, CEBPB

Exact source: GO:0032633
